neural fold formation (GO:0001842)
Mus musculus, miEAA, GO Annotations indirect mature

microRNAs (12):
- mmu-miR-338-5p
- mmu-miR-381-3p
- mmu-miR-466f-3p
- mmu-miR-466l-3p
- mmu-miR-466n-3p
- mmu-miR-467f
- mmu-miR-539-3p
- mmu-miR-541-5p
- mmu-miR-669f-3p
- mmu-miR-669m-3p
- mmu-miR-758-3p
- mmu-miR-9-5p
